ion channel inhibitor activity
Homo sapiens, Gene Ontology annotations

Binds to and stops, prevents, or reduces the activity of an ion channel.

Identifier: GO:0008200
Parent terms: is a channel inhibitor activity; is a ion channel regulator activity
Child terms with annotated genes: calcium channel inhibitor activity (14); chloride channel inhibitor activity (2); potassium channel inhibitor activity (12); sodium channel inhibitor activity (8)
Aspect: molecular function
Evidence codes: IBA biological aspect of ancestor; IDA direct assay; IEA electronic annotation; ISS sequence or structural similarity; NAS non-traceable author statement; TAS traceable author statement

Genes annotated directly (13):
- WNK4 (WNK lysine deficient protein kinase 4): enables, ISS; IEA
- NHERF4 (NHERF family PDZ scaffold protein 4): enables, TAS PMID:11950846
- ENSA (endosulfine alpha): enables, TAS PMID:9653196
- KCNV1 (potassium voltage-gated channel modifier subfamily V member 1): enables, TAS PMID:8670833
- ANKRD36C (ankyrin repeat domain 36C): enables, NAS PMID:8608414
- KCNMB2 (potassium calcium-activated channel subfamily M regulatory beta subunit 2): enables, TAS PMID:10097176
- LAMP1 (lysosome associated membrane protein 1): enables, IDA (has input TMEM175) PMID:37390818; IEA
- STOML1 (stomatin like 1): enables, IBA
- TMC7 (transmembrane channel like 7): enables, ISS; IEA
- STOML3 (stomatin like 3): enables, IBA
- LAMP2 (lysosome associated membrane protein 2): enables, IDA (has input TMEM175) PMID:37390818; IEA
- RACK1 (receptor for activated C kinase 1): enables, ISS; IEA
- STOM (stomatin): enables, IBA; IEA

Further genes annotated to more specific terms (33):
GSTM2, PCSK9, SLC30A1, YWHAE, KCNK2, PHPT1, NEDD4, TNNI3, MICU1, MCUB, CAV1, KCNE4, ANO9, DDI2, SCN1B, RASA1, FKBP1B, PRKACG, CALM2, CFTR, SCN3B, CAMK2D, ITPR1, NEDD4L, WWP2,
CAV3, COMMD1, PRKACB, AMBP, STX1A, PACSIN3, CALM1, PRKACA
